Organism: Danio rerio
Source: FishEnrichr library GO Biological Process GeneRIF Predicted zscore
Set type: genes predicted for the term from their co-expression with genes already linked to it

Genes (69):
- ackr3b (atypical chemokine receptor 3b)
- adgra2 (adhesion G protein-coupled receptor A2)
- ajuba (ajuba LIM protein)
- akap12b (A-kinase anchoring protein 12b)
- akt2 (AKT serine/threonine kinase 2)
- amotl2a (angiomotin like 2a)
- arf1 (ARF GTPase 1)
- aspm (assembly factor for spindle microtubules)
- cad (carbamoyl-phosphate synthetase 2, aspartate transcarbamylase, and dihydroorotase)
- cav1 (caveolin 1)
- cemip2 (cell migration inducing hyaluronidase 2)
- col18a1a (collagen type XVIII alpha 1 chain a)
- ctnna1 (catenin alpha 1)
- dlc (deltaC)
- dld (deltaD)
- dtnba (dystrobrevin, beta a)
- dusp6 (dual specificity phosphatase 6)
- ehd1b (EH domain containing 1b)
- eng (endoglin)
- ephb4a (eph receptor B4a)
- ephb4b (eph receptor B4b)
- fbn3 (fibrillin 3)
- fermt2 (FERM domain containing kindlin 2)
- fgfr1a (fibroblast growth factor receptor 1a)
- flt1 (fms related receptor tyrosine kinase 1)
- fn1a (fibronectin 1a)
- frem1b (Fras1 related extracellular matrix 1b)
- gas6 (growth arrest specific 6)
- gata5 (GATA binding protein 5)
- gpc4 (glypican 4)
- gspt1l (G1 to S phase transition 1, like)
- heg1 (heart development protein with EGF like domains 1)
- hspg2 (heparan sulfate proteoglycan 2)
- igf2bp1 (insulin like growth factor 2 mRNA binding protein 1)
- inppl1a (inositol polyphosphate phosphatase like 1a)
- itga5 (integrin subunit alpha 5)
- jam3b (junctional adhesion molecule 3b)
- kdr (kinase insert domain receptor (a type III receptor tyrosine kinase))
- kdrl (kinase insert domain receptor like)
- krt8 (keratin 8)
- lamb1a (laminin subunit beta 1a)
- mcamb (melanoma cell adhesion molecule b)
- mmp15b (matrix metallopeptidase 15b)
- myh10 (myosin, heavy chain 10, non-muscle)
- myo18ab (myosin XVIIIA b)
- myo1cb (myosin Ic, paralog b)
- net1 (neuroepithelial cell transforming 1)
- notch1b (notch receptor 1b)
- pard6gb (par-6 family cell polarity regulator gamma b)
- plod1a (procollagen-lysine, 2-oxoglutarate 5-dioxygenase 1a)
- plxnb2a.1 (plexin b2a, tandem duplicate 1)
- prpf8 (pre-mRNA processing factor 8)
- rab11a (RAB11a, member RAS oncogene family)
- rock2a (rho-associated, coiled-coil containing protein kinase 2a)
- ror2 (receptor tyrosine kinase-like orphan receptor 2)
- smo (smoothened, frizzled class receptor)
- sox18 (SRY-box transcription factor 18)
- sulf1 (sulfatase 1)
- tbx20 (T-box transcription factor 20)
- tie1 (tyrosine kinase with immunoglobulin-like and EGF-like domains 1)
- tp53bp2a (tumor protein p53 binding protein, 2a)
- tpm4a (tropomyosin 4a)
- trpv4 (transient receptor potential cation channel, subfamily V, member 4)
- vangl2 (VANGL planar cell polarity protein 2)
- vclb (vinculin b)
- wls (Wnt ligand secretion mediator)
- wnt5b (wingless-type MMTV integration site family, member 5b)
- yap1 (Yes1 associated transcriptional regulator)
- zeb1b (zinc finger E-box binding homeobox 1b)

Gene set: adherens junction assembly (GO:0034333)
